Relations of Homo sapiens ABCD1 in MSigDB transcription factor motif sets, through Pathway Commons

ABCD1 has its expression controlled by ATF4; BACH1; BACH2; HNF1A; HSF1; JUN; LEF1; NFE2; NFE2L2; PAX4; RFX1; SP1; TCF4; TP53.